XRCC2-RAD51D complex
Homo sapiens, Enrichr library Jensen COMPARTMENTS

Set type: proteins located in a subcellular compartment
Resource: http://compartments.jensenlab.org/

Genes (48):
MYSM1, CASP8, MNT, PYCR1, DARS1, STYK1, VARS1, HSD17B4, WHR1, LIX1, AIMP2, IARS1, SERPINF2, LARS1, FASLG, TARS3, SOCS3, MMP7, EPRS1, PPP1R8, MGAT3, PDCL, CUL1, CD40LG, RARS1,
KARS1, PRDM10, CSPG4, MID1, FLT3, FTL, UTS2, UBR5, MYZAP, PTS, ZNF654, FARSA, GRIA1, AIMP1, RBM15, FAS, TNFRSF11A, SPAG17, MGAT5, CFAP97, CASP2, F2, GPR161
